Transcription factor: HINFP (histone H4 transcription factor)
Species: Homo sapiens
Database: ChEA3 tissue library, pancreas
Content: genes co-expressed with the factor in samples of this tissue

Co-expressed genes (300):
CFAP74, CHST12, NOPCHAP1, CATSPERG, C4orf36, CA5A, ZBTB8B, RPAP2, RPS6KA5, ZNF665, ODF2L, IGHVII-30-43, TRIM73, ASB3, ASTN2, FAM221A, CCDC122, NADSYN1, KIAA1328, ACSF3, ZNF37BP, BORCS8, RAD51D, PIGL, ZNF26,
C5AR2, RILPL1, TMEM182, FAM227A, SLC35E3, TSPAN10, AC017081.1, AC017081.3, ZNF383, RP11-307A17.2, ADGRD2, LRRC57, SAG, TMEM212, RASEF, KPNA5, ZNF611, CFLAR, ZNF506, MYLK3, ZNF556, CLK3, ACOT11, GOLGA2P5, ZNF793,
FRK, GTF2IRD2, SCAND2P, NIBAN3, USHBP1, ZNF385C, CEP89, GABPB2, CRYBB2P1, SFXN2, SPN, SULT1B1, TSLIG3C, ZNF891, HEMK1, AP4S1, ADAM32, C2CD3, TMEM266, NANOG, PABIR3, TMEM45A, CSPG4P12, KCTD19, ZNF713,
ALPK1, GK5, ZNF8, CFAP69, CCDC30, PEAK1, RNFT2, C2orf92, STARD9, HTN1, CYP4F8, STRC, KIF6, FAM228B, HLA-DQA1, CASP16P, INTU, ZNF101, FCAR, CICP27, TBC1D8B, MYO15A, MORC4, HELB, CACNB4,
BLOC1S6, FBXO15, OPA3, PRSS27, MIPOL1, RNASE10, ZNF471, ZNF814, PEX26, TRPV3, IL12RB1, SFT2D2, WDPCP, C2orf81, KCNG4, DNAH17, ZNF70, GTF2IP7, CCL16, FSIP2, ZNF765, TSEN2, CHRNA7, PDE6A, WDR97,
PSPN, CFAP97D1, PPP5D1P, RDH16, GRM6, SMG1P7, ZC3H12D, ABCB9, GYG2P1, ALOX12P2, RP11-111M22.2, DRAXIN, TIMM23B, EFCAB6, PLEKHD1, LDHAL6CP, AC004813.1, CLN3, GNRHR2, MTRFR, RP11-124L9.2, CYSLTR1, FBXW12, SCLY, TCF23,
WTIP, ADAMTSL3, HERC2P9, CCDC169, OPHN1, ZBTB8A, CTD-3088G3.8, EPPIN, CDKL5, EPB41L4A, ZNF169, RBM28, SLC26A8, FAM241A, RP11-153M7.3, FTO, SLC9A4, ORC4, PARP15, GSG1, WFDC1, INPP5B, KIR3DX1, HYKK, SIGLEC10,
SZT2, CCDC180, MRPS17P1, ZNF445, CATSPER2, C15orf40, OR7D2, LTO1, SFXN5, DNAAF1, MTO1, DUSP18, DDX19A, MPV17L, HAMP, SLC27A5, CTC-281F24.3, ZNF347, ASPA, ACBD7, PXMP4, LINC02210, OLA1P3, ARHGAP22, METTL21A,
ZNF519, ZNF785, TPCN2, POTEC, CYP1A2, XRCC2, MORN1, MRPS5, COLEC12, ZNF829, SLC25A45, USP8, EFHC1, ZNF788P, SMYD4, BCAS3, TMEM120B, CHFR, ANKLE1, MYCBPAP, MROH7, CTCFL, N4BP2L2, DZANK1, CRX,
PDZD7, FER1L5, C12orf76, TCEANC2, PCDHA4, TSSC2, AC073065.3, SLC1A6, KLHL33, RP11-551L14.4, RP11-583F2.1, MORN3, SLC22A20P, AF111168.1, TIGD1, AMDHD1, FBXO44, RP11-1023L17.2, ELMOD3, ZNF527, SEPTIN7P2, DFFB, CLN5, HERC2P8, HLA-V,
PRSS40A, TMEM116, ARL17A, NRDE2, POLR2J2, ZNF19, RP5-1000K24.2, ZSCAN30, ZNF233, AL354822.1, AL136097.1, ZNF562, ZNF500, TAF8, CROCCP3, DDHD1, KRT42P, ATP9B, CROCCP2, CASP10, SPEF2, SLC13A4, IYD, SLC2A11, KYNU,
SLC24A4, SLC2A5, NXNL2, SRARP, SLC52A1, KCNE1, TRMT9B, DACT3, HTRA4, C1orf167, C4BPB, TMC2, PAAF1, KCNV1, XKR9, AC073333.1, LRIG2, MS4A4E, INO80C, GOSR1, OGG1, KLRD1, NUBPL, ZNF791, AC156455.2
